Organism: Homo sapiens
Source: ChEA3 tissue library, osteoblast
Content: genes co-expressed with the factor in samples of this tissue

Co-expressed genes (300):
BPIFB2, LRRC3B, HABP2, C16orf78, KRT84, HMGB3P5, RP11-794P6.2, DMRTB1, RP11-407N17.2, REXO1L6P, SLC15A1, SLC6A19, LL0XNC01-16G2.1, USP17L24, USP17L25, USP17L26, PRR30, UMOD, AC018717.2, ZNF652P1, RP5-1121H13.1, RP11-368M16.10, SLC7A15P, OR7G3, IGSF9,
GSX1, NR1H4, OR6K6, CSH2, SYT5, ELAVL4, KLK3, TMEM45A, PTCHD3, RP11-348M3.2, RP13-395E19.4, ACTR3BP5, CEND1P1, CCNQP3, LL22NC03-123E1.5, OR5M8, RP11-1137G4.5, RP11-340I6.5, VENTXP2, HHLA1, RESP18, CT476828.21, CT476828.5, TMEM145, IGLC4,
OR6B3, GOLGA6L6, PRAMEF6, RP11-1037D22.1, VN1R25P, GABRP, OR5BJ1P, LOXHD1, SPMAP2, OR10D3, RP11-575N15.1, UNC93A, CCDC187, KRT8P2, FAM25A, HLA-DPA2, OR52A1, RP11-274M17.1, ST13P14, YWHAQP9, IQANK1, CTD-2557P19.4, CTD-2522B17.8, RNASE9, HDC,
CALB1, PTK6, NEU2, MYH6, GFRA4, MUC3A, RP11-321E2.2, RP11-432M8.2, RP11-432M8.5, DEFB132, ZNF831, FAM187B, ANTXRL, KRT18P26, AKR1D1P1, PTAFR, AC009299.4, RP13-643D4.1, GH1, RP11-56P9.10, FAM153CP, RP11-223J15.2, MARK2P11, NOS2P1, RP11-451H23.2,
ROCK1P1, TMCO5A, PRR23B, ADGRG3, TINCR, CLEC4M, MRPS36P2, MUC16, SPINK9, BLK, USP17L11, ADAM20P3, KRT8P19, LCE2C, AC156455.2, CSH1, PDE1B, RP11-62G11.1, OR2Z1, DUX4L17, OR10H2, PRR20A, PRR20B, PRR20D, PRR20E,
SALL4P2, ALLC, LACTBL1, LRRTM4, OTOG, KLK15, CRYGB, RP11-688D15.2, KIR2DP1, CDK5P1, ZNF366, RP11-342M1.7, PCSK5, TMC5, RP11-22N12.2, MAB21L3, PRR20C, MAP4K1, RUFY4, KRTAP12-2, MSRB1P1, TAAR8, PGBP, RP11-204E4.4, KRTAP21-4P,
FSIP2, RP11-536C10.3, SCGB3A2, GYG2P1, KCNJ5, SIGLEC20P, VPREB1, RP11-589C21.1, TBC1D8B, SGSM1, GOLGA6L2, AMHR2, MOBP, AC073333.1, IQCF4P, AC079355.1, TRPM8, CD300E, CPLX2, RHEX, CYP8B1, EPHA10, CCL24, LPA, AC010287.1,
CD300LG, IGHV3OR16-13, FFAR3, MUC22, SRRM4, IGLV3-19, GPR142, DDX25, ZC3H11D, ASGR2, MC2R, CTD-2022H16.1, MTND4P11, NDP, AC144838.3, ELK2AP, IGHV4-61, NEFMP1, OR2H1, OR51A9P, OR5AN1, RP11-183E24.1, RP11-323C15.1, RP11-419M24.2, RP11-726G23.12,
RP13-313G19.2, RP4-655C5.7, TRBV16, ABC7-481722F1.1, ABC9-43961700F1.1, AC000111.4, AC004006.2, AC005034.2, AC005255.6, AC005626.3, AC007136.1, AC007568.1, AC009965.1, AC010095.6, AC010518.3, AC011233.2, AC011513.3, AC011515.2, AC012497.2, AC016561.1, AC018693.5, AC068831.12, AC073143.1, AC073464.6, AC078899.4,
AC078974.2, AC087499.9, AC090955.5, AC092570.1, AC092646.1, AC093698.4, AC103563.7, AC104306.4, AC104389.32, AC104698.2, AC104843.4, AC105443.2, AC113618.2, AC114755.2, AC114973.1, AC117947.1, AC130464.1, AC134915.1, AC136352.1, AC136616.2, ACTR3BP3, ADAM6, AF003529.2, AF238378.7, AGGF1P4,
AGGF1P7, AL133247.3, AL591704.7, AL591704.9, ANKRD26P2, AP000350.7, AP000351.4, AP000358.5, AP000563.2, AP000641.1, AP000648.6, AP003385.2, APOBEC1, APOBEC3AP1, ARHGAP42P3, ARL2BPP1, ARL2BPP5, ARL2BPP7, ATP5MC1P1, ATP8A2P1, BCAS2P3, BIRC8, BMI1P1, BMP15, BNIP3P31,
BSPH1, BTF3P15, C1QBPP1, C1QL1P1, C2orf69P4, CABP2, CARTPT, CATSPER4, CCNB1IP1P2, CCT4P1, CD24P2, CEACAM4, CEACAMP3, CH17-118O6.4, CH17-219N22.1, CH17-223I5.1, CH17-60O17.5, CH507-236L23.4, CHMP1AP1, CLEC6A, CLRN2, CMB9-14B22.1, CNOT7P2, CRIP1P4, CRYGC

Transcription factor: NOBOX (NOBOX oogenesis homeobox)
